MICOS13 (Homo sapiens): relations recorded in MSigDB transcription factor motif sets

MICOS13 has its expression controlled by MYC; RFX1; STAT1; ZBTB14.